negative regulation of transcription from RNA polymerase II promoter in response to stress (GO:0097201)
Homo sapiens, miEAA, GO Annotations indirect mature

microRNAs (17):
- hsa-miR-124-3p
- hsa-miR-143-3p
- hsa-miR-221-3p
- hsa-miR-26b-5p
- hsa-miR-3135a
- hsa-miR-34a-5p
- hsa-miR-4252
- hsa-miR-4793-3p
- hsa-miR-508-5p
- hsa-miR-542-3p
- hsa-miR-6501-3p
- hsa-miR-6512-3p
- hsa-miR-6720-5p
- hsa-miR-6800-5p
- hsa-miR-6849-3p
- hsa-miR-766-3p
- hsa-miR-7703
